Organism: Sus scrofa
Source: Gene Ontology annotations
Aspect: molecular function
Evidence codes: IEA electronic annotation

Genes annotated directly (2):
- FLAD1 (flavin adenine dinucleotide synthetase 1): enables, IEA
- NUDT6 (nudix hydrolase 6): enables, IEA

GO term: FAD diphosphatase activity
Catalysis of the reaction: FAD + H2O = AMP + FMN.
Identifier: GO:0047884
Synonyms: FAD pyrophosphatase activity; FAD pyrophosphohydrolase activity
Parent terms: is a dinucleotide phosphatase activity
